Organism: Xenopus tropicalis
Source: Gene Ontology annotations
Aspect: biological process
Evidence codes: IEA electronic annotation

Genes annotated directly: acts upstream of or within, IEA (10):
adra1a, adra1b, adra2c, agtr1, edn1, edn2, edn3, gper1, htr1a, LOC101733812

Further genes annotated to more specific terms (9):
adra1d, avpr1a, avpr1b, avpr2, avpr2c, hrh1, hrh2, oxtr, tbxa2r

GO term: regulation of vasoconstriction
Any process that modulates the frequency, rate or extent of reductions in the diameter of blood vessels.
Identifier: GO:0019229
Parent terms: is a blood vessel diameter maintenance; is a regulation of blood circulation
Regulates: regulates vasoconstriction
Child terms with annotated genes: positive regulation of vasoconstriction (9)
